Organism: Caenorhabditis elegans
Source: WormEnrichr library GO Biological Process AutoRIF Predicted zscore
Set type: genes predicted for the term from their co-expression with genes already linked to it

Genes (200):
aakg-4, aat-5, abts-3, acr-5, aex-3, akap-1, amt-3, arrd-6, atf-7, atln-2, avr-14, bam-2, bug-1, C46H11.10, cab-1, cah-6, camt-1, cdka-1, cha-1, ckk-1, ckr-2, clh-2, clip-1, cpna-5, daf-19,
daf-3, daf-4, daf-5, dgk-3, dgk-5, DH11.5, dip-2, dkf-2, dmsr-1, dmsr-6, dmsr-8, dop-5, eat-4, egl-10, egl-2, egl-8, F10E7.9, F20D6.8, F21D12.3, F26F12.3, F28C1.3, F28E10.1, F32B5.6, F32B5.7, F33G12.6,
F57A8.1, F58D5.5, fbxa-24, fbxl-1, fmil-1, frm-8, gar-1, gar-2, gbb-1, glb-24, glc-3, gpa-7, gpcp-1, grk-1, grk-2, H01G02.3, H10E21.5, hda-4, hif-1, hlh-30, ida-1, ilcr-1, ist-1, jip-1, jnk-1,
jph-1, K02A6.3, K05F1.6, K10C3.4, kcnl-1, kin-1, klu-1, kvs-3, lgc-39, lin-14, lin-59, M02E1.1, M03C11.1, M163.1, marc-5, mdt-15, mef-2, mfsd-6, mgl-2, mgl-3, mig-38, miz-1, mnk-1, mpz-1, mvk-1,
nca-2, ncx-4, ndrr-2, nep-11, nep-26, nhl-3, nhr-1, nhr-19, nhr-20, nhr-274, nhr-4, nhr-45, nhr-46, nhr-6, nhr-88, npr-14, nrsn-1, nrx-1, nssp-70, olrn-1, pac-1, pde-1, pde-3, pde-4, pdfr-1,
pef-1, pitp-1, pkc-1, plc-1, pll-1, pmk-2, prhg-1, ptl-1, ptp-3, qui-1, R04E5.8, R05G6.10, R06C1.6, rbf-1, rga-6, rgs-1, rgs-6, rpi-2, saeg-1, scd-1, seb-3, sek-1, ser-3, sipa-1, sma-9,
snt-4, snx-27, spv-1, sulp-1, syd-1, T04C9.1, T12A7.2, T13H5.1, T28B11.1, T28D6.5, tax-6, tbc-8, toe-4, tom-1, tpa-1, tps-1, trk-1, trp-1, trp-2, twk-2, unc-10, unc-103, unc-108, unc-13, unc-14,
unc-16, unc-18, unc-2, unc-26, unc-41, unc-7, unc-73, unc-77, unc-79, unc-80, unc-9, unc-94, vhp-1, W05H12.1, W06H8.6, wdfy-3, xbx-5, Y43F8C.3, Y53F4B.12, Y54G2A.26, Y97E10AR.1, ZC443.3, ZC581.9, zfp-1, ZK1307.7

Gene set: mitochondrial gene expression (GO:0140053)
